abnormal retinal rod cell outer segment morphology
Mus musculus (genes given as human orthologs), Harmonizome dataset MPO Gene-Phenotype Associations

any structural anomaly of the retinal rod cell region which contains stacks of membranous discs separate from the outer cell membrane that are rich in the visual pigment rhodopsin (Mammalian Phenotype Ontology, MP_0008456)

Link: http://www.informatics.jax.org/searches/Phat.cgi?id=MP:0008456
Set type: phenotype
Association: gene-phenotype associations from phenotyping studies of knockout mice
Measurement: association by various assays depending on phenotype

Genes (19):
- CABP4 (calcium binding protein 4)
- CLN8 (CLN8 transmembrane ER and ERGIC protein)
- CNGB1 (cyclic nucleotide gated channel subunit beta 1)
- ELOVL4 (ELOVL fatty acid elongase 4)
- GNAT1 (G protein subunit alpha transducin 1)
- GRK1 (G protein-coupled receptor kinase 1)
- NTRK2 (neurotrophic receptor tyrosine kinase 2)
- PANK2 (pantothenate kinase 2)
- PDE6B (phosphodiesterase 6B)
- PEX1 (peroxisomal biogenesis factor 1)
- PROM1 (prominin 1)
- PRPH2 (peripherin 2)
- RDH12 (retinol dehydrogenase 12)
- RHO (rhodopsin)
- ROM1 (retinal outer segment membrane protein 1)
- RPE65 (retinoid isomerohydrolase RPE65)
- RPGR (retinitis pigmentosa GTPase regulator)
- SAG (S-antigen visual arrestin)
- SEMA4A (semaphorin 4A)
